Organism: Homo sapiens
Source: miEAA, miRTarBase mature

microRNAs (1):
hsa-miR-335-5p

microRNA set: GP9
